Organism: Homo sapiens
Source: Harmonizome dataset Pathway Commons Protein-Protein Interactions
Set type: interacting protein
Association: protein-protein associations from low-throughput or high-throughput protein-protein interaction data
Measurement: association by data aggregation

Genes (5):
- DMD (dystrophin)
- LUC7L2 (LUC7 like 2, pre-mRNA splicing factor)
- PIP5K1A (phosphatidylinositol-4-phosphate 5-kinase type 1 alpha)
- DRD2 (dopamine receptor D2)
- KIAA1549 (KIAA1549)

Gene set: CADPS
Ca++-dependent secretion activator. This gene encodes a novel neural/endocrine-specific cytosolic and peripheral membrane protein required for the Ca2+-regulated exocytosis of secretory vesicles. The protein acts at a stage in exocytosis that follows ATP-dependent priming, which involves the essential synthesis of phosphatidylinositol 4,5-bisphosphate (PtdIns(4,5)P2). Alternative splicing has been observed at this locus and three variants, encoding distinct isoforms, are described. [provided by RefSeq, Aug 2008] (NCBI Entrez Gene Database, 8618)
Link: http://www.ncbi.nlm.nih.gov/gene/8618
